Gene set: nucleosome organization (GO:0034728)
Species: Danio rerio
Database: FishEnrichr library GO Biological Process 2018
Set type: genes annotated to a Gene Ontology biological process

Genes (35):
anp32e, bptf, brdt, cenpa, chaf1a, chaf1b, chrac1, h3f3a, hist2h2l, hoxb1b, ino80, naa60, pbrm1, pbrm1l, pole3, rnf8, sart3, si:ch211-113a14, si:ch211-190p8, si:dkey-108k21, si:dkey-23a13, si:dkey-261m9, smarcb1a, spty2d1, srcap,
supt16h, supt6h, vps72a, vps72b, zgc:112234, zgc:113984, zgc:173552, zgc:173585, zgc:194989, znhit1
